Transcription factor: FGFR1 (fibroblast growth factor receptor 1) (part 2 of 3)
Species: Homo sapiens
Database: TFLink, small- and large-scale evidence

Targets, continued:
DBN1, TMEM8B, RPS15, TM7SF3, BRD7, EMC8, OSBPL8, UBE2G1, ZNF585A, LOXL4, THBS4, SH3BGR, SLC7A2, CDC20, SPACA9, MYBBP1A, BTG3, MRPL33, CIB1, ZFYVE9, NACAD, MCM9, CKAP2L, CCDC57, USP9X,
PRXL2B, ORAI3, HDIP1, PPIH, NF1, GGA2, IL5, SNAP47, FOSL2, GHITM, FIBP, NR3C1, LMAN2, METTL17, QARS1, LYRM9, DOLK, NPTXR, ALKBH7, TLN1, UBR1, CDK9, NUP107, TBC1D8, RMDN1,
SBK3, ZDHHC9, NHSL3, TMEM119, GNL3L, MCAT, TLNRD1, BOP1, C17orf58, SGCE, ATP6V0E2, SLC4A1AP, PPIL6, MAP3K7, CNNM4, FLNB, BMAL1, RSPRY1, MVD, PLEKHA4, PIM3, MRPL14, MCEE, ARHGEF37, SORBS3,
RMND5A, PAQR6, MOSPD1, MRPL24, PACRG, CLPB, PNPLA6, POFUT4, SBNO1, RAD1, TUBB3, TIMM10, CLEC18B, ZWILCH, GDPD1, FAH, EIF4E3, PSMC2, GAL3ST3, PIGK, VGLL2, KGD4, ORMDL2, ZNF490, CSNK1E,
FKBP2, NCAPD3, ELL2, BTBD2, LRRC8C, RNF115, CORO1B, HEMK1, SPTSSB, MARCHF6, SFT2D1, RELT, GDF15, IFT20, PRDX5, RNF20, SRCIN1, VASN, BORCS8, ACVR1B, CLDN6, SSR1, NBL1, NUDT8, FAM234A,
SYNDIG1L, PWWP3A, DARS2, RBPMS, CDH15, CAMTA2, EMB, MMADHC, ATP5PB, UNKL, SEC31A, TXNDC12, KIF21B, VSIG10L, ZBTB10, PTPN4, TBP, ABHD17A, MRPL58, ALG2, VPS28, THTPA, TRIM71, PMF1, BICRA,
NUBP2, WWOX, FSTL5, RPL29, PPP1R13B, AGO2, CWC15, DCLRE1C, ZBTB44, DGKD, BRIX1, PRKX, LUC7L, GGH, GAS7, GPR158, CEP76, TRIM23, CPSF6, CNN2, DUSP14, INF2, YBEY, AMPD3, AHNAK,
IBTK, SHPRH, ZNF304, ZNF653, FAM111A, USP33, CC2D1B, SRPK2, SPRYD7, TOMM6, CREM, PRXL2C, ZCCHC10, FAM168B, THRB, UBALD2, TNFRSF1A, FAM193A, CHPF2, PPP6R3, ACADS, DPYSL2, C17orf113, RABGAP1, ATPAF1,
GEMIN8, FGD6, USP47, GMEB2, AKAP12, DUSP22, ASPHD1, FAM3C, ZNF446, ATP10D, CDKN2AIP, RPL32, SYBU, KLHL32, ADGRB1, DACT1, ENO2, ARC, PRMT2, RPS6KB1, RRAS, ASTN1, MRPL21, CACNB1, CHRNA7,
NRG1, GPR162, MACROD1, ZNF564, SNX1, DYNC2LI1, CTTN, KTI12, PITPNC1, RCBTB2, TXNL1, NEK5, LSM7, CHD6, PACSIN3, RTTN, SPAG1, H2BC17, PDS5A, PDLIM1, ADAMTS12, SPANXB1, MARK3, RP9, RNF168,
DIABLO, ANO5, TRAFD1, DIAPH3, COPS3, ARNT, PHF3, NFIC, ATP6V1A, MTRES1, GABPA, ZNF35, NOTCH1, TPMT, CLEC16A, RPS7, DET1, RASD1, PTPN11, ZSCAN5A, NAA10, WDR53, TCP11L1, NFIA, ERV3-1,
TMEM145, TAF1, RLF, RTP5, ZNF549, WASHC3, ZNF91, SYNJ1, SOX9, LHFPL6, TMEM132C, PIGT, GPANK1, DECR1, ABHD10, RASSF7, MRPL53, ROGDI, CCDC18, ARB2A, FAM89B, PRSS27, PYROXD2, TRIP10, SUPT3H,
XRCC5, ARHGEF39, LIMK2, EPM2A, EIF2AK4, FAABTP, MRPL12, DPY19L4, C6orf62, INO80E, RMC1, ZCCHC24, HMGN5, AAGAB, PGAM5, PINK1, ZNF500, ZFP91-CNTF, RDX, KMT2C, TMEM70, MMP15, DDX54, TPH2, TBC1D7,
BRCC3, NTF4, ANKH, ZNF501, PSMD3, PRKDC, FNIP1, CHST10, RASD2, CARHSP1, E2F1, SLC35B4, ZNF431, WDFY1, ATG4D, TGFB1, PDE8A, ISCA1, TMEM41A, PBX4, B2M, USPL1, GLB1L2, NUP62, MYRF,
IFT25, RTF1, MYLK, BOC, COA3, MYL3, KIAA1958, TMEM87A, STK40, TROAP, HNRNPAB, KLF13, HOOK1, AP4S1, SHBG, TFRC, IRX2-DT, TTC7B, TDRD7, UBE2K, CSTPP1, ZNF670-ZNF695, PRMT7, CHCT1, ZNF229,
APTX, MRPL54, ELP6, SLC25A19, IMPDH1, ZDHHC5, RACGAP1, ANO2, WDFY4, CENPN, ZBTB24, CRELD2, GOLGA5, STT3A, TTLL4, ODC1, S100A10, ERCC6, ANAPC1, SGMS1, HEATR1, FHOD1, FAM120A, ICE2, GDAP2,
TSLIG3A, KIAA0930, SLC1A6, TM2D3, FBXO38, RPL34, MIPOL1, TMCO1, CAMK2N1, CCDC112, DNAH2, CEBPB, ZNF76, POU3F3, DMXL1, ZNF121, ATP5PO, MTFP1, NOL8, STX8, CDC40, ALG1, POU2F2, PITPNB, ATP4A,
AVL9, TRNP1, ZNF836, RPL13, EIF4A2, PIP5KL1, COASY, SRRT, ZMAT2, MOCS2, AKAP10, MTX3, FAM174A, RASGEF1C, C8orf58, CNGA4, MAP3K3, ZBTB8B, PTGER4, SERPINE2, FZD10, UBTF, CEMP1, SLK, DOCK11,
TBC1D9B, HIF1A, LRRFIP1, GTF3C3, CLIP2, DUSP4, SHKBP1, PAFAH1B1, DDOST, IVNS1ABP, DCAKD, C21orf58, ZNF582, SEC63, CATSPERG, RAB36, TSSK3, NTN1, NFATC1, POLR2J3, SCRN2, ZBTB26, TECPR1, CCT3, MCC,
CPEB1, CELF5, PRIM2, RASA4, SEC22A, AQP3, SMARCA4, NRF1, EEIG1, ZNF488, TRDMT1, TMEM258, API5, SLC19A1, PANK3, ATP1B1, METAP1D, RNF31, ZNF581, ALG12, SPATA4, GABRG3, ARL2BP, DROSHA, PDCD10,
EIF3I, MEGF9, RRM2B, KCNK12, CNPY2, ZNF616, MOCS3, CENATAC, LBR, NABP1, STX18, SNPH, ZMAT4, HCCS, PLCXD1, MEX3B, SUV39H2, PDE4A, RAD54L, CUEDC1, ARL2-SNX15, ROPN1L, MYPOP, LPAR1, GPC2,
KRIT1, AMPH, H3-3A, ZNF423, RAB11FIP1, PSMD5, SDK1, ATP1A1, MRPL18, MADD, OSBPL7, TTC32, SCRT2, FOXJ3, TMED5, C1RL, ZNF213, TMEM60, EXOC3, NFKBIB, ACIN1, C1orf167, LUZP2, TP53BP2, FANCC,
TMEM121, TIMM8B, MAP1A, LTV1, GOLPH3L, NIPA2, GLI3, NELL2, LSM8, BTBD7, TEDC1, PXK, APBA3, PLPPR3, RAP1GAP, RAB18, BACH1, LAMTOR5, RNF122, LEF1, EPHA3, ARHGAP23, C9orf85, UBAP2L, PA2G4,
ADAMTS10, EGR1, NCOA1, KIF1C, BLMH, SYNJ2BP, ZC3H12A, TPD52L2, SALL4, APPL2, LEMD1, ZFC3H1, EML1, GPBP1, PRICKLE4, MYEF2, TMEM259, ATG4C, LRRC71, IKBKB, EFCAB10, CSTF2, IL17D, UBAC1, FANCL,
RPP21, HIVEP3, TSPAN17, TDRKH, TIMM23B, PRPH, ANTKMT, CMC1, EFNB1, PTBP1, AJM1, CRACD, CFAP97, LINS1, USP28, ELOB, GPN3, GSTP1, S100A2, C20orf96, CCDC71L, CABIN1, C18orf21, IFT54, ZNF2,
FAM107B, ARHGAP22, PSMG1, CUTC, KANSL2, PDE4B, ARIH2, TBC1D20, HEMK2, LNX2, DENND4B, CCDC167, LYRM2, ARL4C, ENKUR, MRPL55, ZNF354B, PPP5D1P, STRADB, FAM86C1P, KCNH6, AVPI1, SEC14L1, CT62, LGR5,
EDA2R, ZNF175, TANGO6, CHRNB4, MTOR, UQCC6, ACP6, ZNF775, HAUS7, PMAIP1, MTARC1, SULF1, KBTBD4, LCMT2, TET2, ACTR10, PIDD1, GABARAPL1, RFXANK, TCFL5, CNOT11, MNX1, DTX1, SMIM29, AKAP3,
PIK3C2A, PER2, TIGD7, PCMT1, NDUFAF4, ME2, IP6K2, CDC73, CAPS2, CDC42EP3, SBK1, RPL9, FBL, GOLGA8A, HSPB9, DYNC1H1, DNASE1, SELENOH, SLC37A3, CLDN19, HOXA1, EID1, SELENOM, KISS1R, ASB3,
ARHGEF7, GSPT1, SSR3, TEAD2, GSTM3, GATB, CCDC138, AATF, GRIFIN, NR4A1, ZNF649, TBC1D15, SLC7A6OS, DNALI1, LHFPL5, ALG10B, UPP1, ZIC4, CARD10, NDUFA3, DBNL, NDUFC2, CFAP52, TEKT3, TAMALIN,
SETD3, CITED4, TENM4, NDUFA11, SAR1A, SMIM19, MYCBP, TIRAP, FOXP2, ZNF567, TRAF5, COMMD6, VMA12, CEP43, RALGAPB, REL, CDCA4, RNF146, SAMTOR, SCARF2, ALKBH4, MPPED2, TMEM150C, ZDHHC17, APBB3,
GTPBP1, GPSM1, FXR1, KDM2B, GPT2, PLGRKT, ELAPOR2, SCMH1, CACNG5, PHLPP1, SDHAF3, SLAIN1, COX11, APAF1, SMARCC2, CASD1, ZNF782, NDUFAF7, TCEA2, TAF5, JAKMIP1, TMPPE, PHKB, SMG9, CCNYL1,
RAI1, EIF5A2, PTTG1IP, ALX4, NOL11, INO80B-WBP1, L3HYPDH, NDUFV3, GTPBP8, HLCS, POGLUT2, ANAPC10, MAFF, C22orf46P, PGGT1B, MRPS27, MDK, NAB1, MYH7, SH3RF1, ARFIP1, DCC, NFATC2IP, ZNF771, MACROH2A1,
GNA11, DIRAS2, KIF9, CXXC5, EEFSEC, CAT, RIDA, CLASP2, FBXL19, ARHGAP19, CCDC13, PIP4K2A, ANP32E, PLEKHO1, HEATR3, PLCB1, UFSP1, TENT5B, STX3, KLHDC10, CKS2, HPS1, SENP2, TRIM4, PPP4R4,
NEFM, SLC4A4, POGK, TATDN2, ADNP2, AARSD1, PRKD2, GSTCD, G6PD, USP27X, TARBP1, MAT2B, EXOSC7, GALNT2, RPL8, COL11A1, NUFIP1, ARHGAP28, ABAT, GINS1, PEX1, KIF2A, CYFIP1, CXXC4, MAN2C1,
SLC22A5, METTL16, ZFP90, BBS7, EIF2D, KCTD6, PGM3, SERINC3, ATP5F1C, HNRNPF, KMT5C, ACTA1, GSDMA, ZBTB7B, SRSF5, CD164, GTF2F2, AZIN1, LEPROTL1, BUB3, MAFB, SNX24, CWC25, GOLGA7, VWA5A,
DOK4, PIP5K1C, CMC2, ZNF559, ENTPD4, NFYB, DAB2IP, OPLAH, SHROOM3, SF1, PLXND1, ASNS, PSMD4, RCHY1, HAGH, SLC41A1, PIGH, ZNF221, PLA2G4B, SESTD1, HSPBP1, ACAT2, NIP7, CSNK2A2, ACSL6,
PCNX3, TMEM158, LRRC59, SLC1A4, APRT, SLC25A44, FHL1, LCORL, STAP2, AP1G1, LRRC47, RPL28, ABCA7, AAMP, TP53TG5, ZHX3, METTL15, OBSL1, CDC37, TMX2, RIMS1, IGF2BP1, HSD17B6, MCAM, KIT,
BET1L, SSPN, MRPS9, MTBP, CLCN2, NKIRAS2, ATXN10, HAT1, SPAG4, RPGRIP1L, PRCC, RWDD4, OGG1, HECTD2, SRSF7, CTBP2, H1-2, DYDC1, TRAPPC12, QDPR, NOL6, PIAS3, ZNF444, EEF1B2, COG2,
ABHD17B, DESI1, SMC1A, CCDC3, CLTCL1, CUL4B, ENOSF1, EAF2, SNAPC4, SEZ6, CACNA1H, MLX, KLHL25, CD248, NDUFB7, MTTP, FBXL14, SLC25A13, BRF1, SLIT3, UGDH, EIF2S1, SAXO1, PROX1, ZNF660,
ASPH, PCM1, POLG, METTL26, FAM120B, CASP3, ADGRF3, TESMIN, GTF2H2C, FGF18, RAP2C, ENPP4, COMMD9, GTSE1, NRM, B3GNT5, DYNC2H1, MYL12A, CALM2, HSD17B11, FTSJ3, PUM3, LLGL1, PCSK7, SIRT3,
GULP1, SMIM12, NARF, PLK3, SMOX, ALDH3A2, CDV3, TAMM41, FAM168A, CMTR2, C1QL4, TOE1, IFI27L2, RPIA, SMIM26, CAPNS1, RALA, HEY2, TMEM255A, AKAP8L, CPLANE2, OXR1, SLC25A40, IDH1, GTF2F1,
LRRC28, DLC1, EXOSC1, TRAF6, DKKL1, TMX1, ABCD4, SP3, SIN3A, DTWD1, INPP4B, UBOX5, SLC66A1, ZNF511-PRAP1, CGN, DCAF7, FBXL4, KCTD11, RPL22, GPR153, LIN28A, MSL1, LRFN4, CEP72, POLK,
PSMB10, MFAP3, SLC39A6, DDRGK1, FHL3, ATP6V1B2, BABAM1, LRRC8D, PMEPA1, MTRR, FBXO10, RDH13, SLC4A8, COMMD7, SAP30BP, LYPD1, ANK2, BPGM, NPEPPS, MTCL1, ZNF71, FANCI, DNAH1, STARD5, CCDC66,
JMJD8, DGCR6L, CFAP144, MYO7A, CBX5, CRTC1, SRP19, RAPH1, RPS26, OSTM1, DNAH7, TMEM243, TRMT9B, CPNE8, KIAA1586, LNPK, PRDX2, ILDR2, BUD13, TFIP11, RCC1, ADK, POLG2, EYA3, GSR,
PRPF39, SLC71A3P, MMD2, YTHDF3, CYTH2, FMN2, PPIL2, GATAD1, XYLT1, CCDC171, RPP14, INPP5B, MRPS24, PUSL1, MPHOSPH10, EIF2B4, C4orf46, PLA2G4C, GUK1, DYNLT1, WRN, ZMIZ1, SLC6A12, EFHC1, PDPK1,
SURF6, SAMD12, MED24, MYO5C, ZNF235, FGF11, C16orf95, ESS2, WDR82, NMD3, BTBD10, SDF4, IKBIP, COMMD3, DNAJB11, ESCO1, LMNB1, CCNL1, MIEN1, ZNF251, EXOSC6, ZNF428, NREP, F12, NRXN3,
FZD1, NDUFA5, SET, SH2D6, CYYR1, OSBPL6, POLN, TRPV4, SCO1, ZCCHC12, AEBP2, SPMIP4, COA5, VPS53, HDAC3, RIMKLB, JOSD1, SCD, QSER1, CENPK, TMEM248, GOLPH3, IQCH, ALDH1B1, ENTPD6,
TAS2R14, C6orf58, MPC2, TRIM8, CITED2, DGLUCY, SLC9A8, BBX, ERLEC1, KIF4A, ANKRD10, HSBP1, LCTL, MOB3C, LRIG3, NMUR1, MRPL44, RPL26, PDF, PPP6R1, C1QL1, NTAN1, B3GNT8, ZBBX, PCNT,
FBXO31, LDLRAP1, TRPS1, CAPN10, GFAP, GRIP2, TPRKB, RUNDC3A, PSTPIP2, RIIAD1, CFL2, TRIM33, PPID, SERP1, GPR137, HS3ST4, FKBP5, GNA13, PAPOLG, RAB11FIP2, TRIM68, RHOG, TRAPPC3, CERS4, ZBTB11,
ZNF407, SMIM15, PML, CDC42BPB, MED22, KICS2, CLINT1, PIK3CD, ATP6V1G2-DDX39B, GPHRA, TCOF1, TAF6L, KANK3, MIX23, VPS50, CLK3, GTF3C5, B3GALNT2, BCL11A, GAK, FAM120C, PDS5B, FZD2, PCNX1, REXO1,
ELAVL1, DOCK6, R3HCC1, LMBRD2, CRLF3, PAFAH2, GTF2A2, HMGN2, CKLF-CMTM1, BTG2, SOCS3, RPP40, KIZ, NALF1, ZFP37, C1orf56, UQCC3, TMPRSS5, GLI4, ZNF587B, ZUP1, GAREM2, IRF2BP2, TMEM37, FLCN,
SULF2, BCAN, TMEM266, HYDIN, GLUL, EIF4E2, SYCE2, KRABD5, GOLGA7B, SOX18, FOXO4, TK1, KLHDC8A, DPY19L1, RELL2, SIGIRR, TRAK1, CCDC25, NUS1, ACVR1, MAPK15, VOPP1, NRIP1, TOMM20, CFAP298-TCP10L,
GLYR1, GALK1, UFM1, HAGHL, MFAP3L, MAP4, PRIM1, TTC13, HS3ST3A1, HELLS, CDKN1B, WDR89, SEMA4D, NEU1, CES2, SNUPN, TOMM34, RBL1, PIGS, ZNF395, INSYN1, TOX4, TNS3, DCBLD2, THOC1,
SH3KBP1, CHAC1, JAG1, SEPTIN2, RAD51D, CCDC47, QSOX1, PYGO2, QTMAN, PPP1R3E, SLC38A3, OSTF1, ACTL6B, NRCAM, AGTR1, PTGIS, LDLR, GYS1, EMILIN3, COMMD4, ZNF300, TMEM198, RAI2, MTRFR, CENPA,
RPS3A, TBC1D31, TMED10, WDR90, BRAP, SNRNP70, PPP1R3G, KIAA1191, PRR14L, DORIP1, KLHDC3, RNF126, TIMM9, FXR2, STX7, RIMS3, CCDC32, DSTN, KCTD18, DNAJC21, INCA1, PBX3, SRRM4, FCHO1, RFX8,
ZFYVE1, C1orf50, POMT1, NDUFAF3, ST6GALNAC4, PLEKHA7, SFXN4, CC2D1A, ANKRD52, CNBP, METTL4, PAXBP1, DGKQ, PREX2, ZNF496, MTNR1A, FECH, KLRG1, GDF11, UBE2J1, MRPL40, OPA1, ZDHHC24, MAP4K2, CDC14B,
SCAMP3, SYP, TMEM187, ANKS1A, LIMD1, ZNF668, PLCD3, ZNF92, ENPP5, WASHC2C, TMEM184B, SEC23IP, SRD5A3, CEP41, INO80C, DISC1, IFNAR1, NSMF, TAF8, KLF3, NEUROG3, KATNAL1, POLR1E, C11orf71, TFAM,
BAK1, C8G, ACADM, TMEM256, CST3, KCNH7, SNX17, PRELP, KRT10, ACOT13, MTF2, PRKACB, CLN3, VPS45, SLC25A16, NCSTN, PCDH1, POLE4, PGK1, LSM4, CANT1, DCAF11, UFC1, ATP6V0A2, RAB3GAP1,
NR2F1, ARG2, GDI2, SLC20A2, AKR1B1, DHX30, NYNRIN, CDC42BPA, GDF1, RASA2, SPINK2, POLR2B, KAT2B, GOLGA4, DTYMK, MYNN, KRABD2, NOC2L, EPS8L2, HNRNPH2, ZNF670, DDX10, PITPNM1, IRF1, SELENOI,
TTC5, FNDC3B, ATRAID, DEPP1, PRKD1, LCOR, CSF1, COL9A3, TMEM185A, FBXL16, RNF38, TONSL, GRAMD1C, FCHO2, RANGAP1, ATL3, NQO1, SIRT7, KIF5C, FDPS, TFCP2, PRKAB1, HEXB, ACAP1, TMEM201,
TRIM26, PCBP2, BICDL1, RASSF2, PRPF6, PRMT5, ARHGEF2, CENPP, ZNF830, ORC5, TRAM2, TOX3, GPAA1, CLVS2, RCC1L, ATP8B3, LRP5, THNSL1, FBXO30, DNM3, CD2AP, CEBPA, OLFM2, SENP3, TEX10,
NCK1, ELK1, GJC1, TRIB2, PATJ, SND1, GOLGB1, TRIM47, PPP4R1, TMED7, BCL7A, FOXO3, MCIDAS, WIZ, LARP4B, AGTPBP1, PYCR2, CRHR1, ACADSB, NDUFB11, SIL1, MAIP1, CFAP68, PHLDA3, ST6GAL1,
IPO7, OFD1, CA14, OSBPL9, PLAGL1, PRC1, ZFAND1, MYBPC2, BAMBI, USO1, MRPL37, PHLPP2, NUP85, POMGNT2, GNL2, ANKLE2, INTS8, ADAT1, YES1, NCKAP1, IFI6, DDX19A, ODR4, IQGAP1, RMND5B,
AHSA2P, FN3KRP, PLPP3, ZBTB21, C12orf76, FGD1, CCDC106, SPSB4, ZBTB22, PHACTR4, POLR2F, HES6, TMEM200B, TNIK, HNRNPA0, IDNK, TIMP3, DLD, SLC7A5, ELAPOR1, SEC61G, ETF1, KCNC2, NRDC, HECTD4,
TAF4, EIF4ENIF1, ZNRF1, CHMP2A, SERHL2, UNC93B1, KDM4C, TYSND1, TAF1C, C11orf91, AIMP2, RAB37, PDK4, AXL, DTNBP1, SLC23A2, SPSB2, MELK, GRAMD4, COX5B, RFC3, NTN4, XPC, VEPH1, MORC2,
LMTK3, GAN, DNAAF10, TMEM255B, SERBP1, ABCA1, ADGRA1, IL13RA1, MAPK1, UBE2F-SCLY, ZMYM6, LIMS1, HMGXB3, PSMF1, SMCO4, SOX12, NARS2, WDR55, BTBD9, DCAF16, TACC1, SPTAN1, GTF2E1, KTN1, CNTFR,
TMED3, RPL11, TARDBP, KLF6, ZEB1, TMEM268, PHF21B, NR1D2, FOXK2, PALLD, CAGE1, IRF9, BMP6, GPR161, COX20, VPS52, COQ8B, IGF2BP3, NUP58, RBAK-RBAKDN, VPS13B, EIF4E1B, YWHAH, TRAPPC13, RXRA,
IDH3A, GRIK4, GRB14, AKR1A1, HIF3A, ZNF449, UBQLN2, PTPRZ1, ZNF318, CERS2, ERMP1, CD9, TRPC4AP, TRIM41, TMEM130, ING5, SPRY2, MFN1, SLC8A1, MLF1, CLN6, FAAP24, CRYL1, MYL12B, NFATC2,
TRAPPC8, L3MBTL2, NPM3, CHEK1, RBM38, TMEM263, CACTIN, BRD2, ZHX1, H3C1, YWHAQ, SLX9, TNRC6C, PHB2, CHURC1-FNTB, ATXN1L, ZFP1, PRH1, PTCH1, CCT7, ZNF768, TRERF1, MAPK3, CTSB, KANSL1L,
ARRB2, RELCH, MCM5, ZNF592, COA8, INTS10, VEZF1, KLHL7, BAD, UTP20, ICA1L, PARG, NQO2, NR1H3, ABCC10, ZMYM1, DCP1A, HS2ST1, SLC25A38, ZC3H4, NENF, IL11, LRP12, MRM1, ROMO1,
PLAGL2, BFSP1, LMBR1, CFAP263, UBAP1, PDRG1, NISCH, RAB11FIP4, PRKCI, XPA, ZSCAN20, USP20, RADIL, STK11IP, TMEM43, ZNF688, SH2B3, RALGDS, RLIG1, DENND5B, JUNB, MTRF1, ATF7, PLPP6, MRPL48,
PSPH, IGSF11, CEP57L1, WDR45B, HARS1, ATP1A3, SH3PXD2B, SNRNP48, DPP10, FAAP20, RRAGD, C1orf35, MMUT, LTN1, ADM2, NIPSNAP1, MRTFA, POLD2, SURF4, RPS6KL1, AP3S1, ENTPD8, SF3B4, IQCE, TMEM177,
NUDT11, HERC1, ZCCHC7, PIK3C3, KHDRBS3, GRPEL1, STMN3, CELF4, ARHGAP26, FHIP1A, AFG2A, PODXL, CRIPAK, NIFK, HHIP, SOCS5, SNAP25, ZNF514, DDX50, TTC12, CCDC169, NMRAL1, XRCC2, SDHD, PIGC,
LRRC46, ITGB8, GTF2H5, GPRC5B, KLHL3, MDFI, TDRP, SEM1, CNIH1, RPUSD3, AJUBA, SLC9A7, ATL2, ZNF486, ALG5, HTR5A, NVL, SNX16, TMEM223, STX1A, PRKAR1A, SLU7, ATP5MF-PTCD1, TMEM101, SPEF1,
SEMA7A, RAB34, CHRAC1, RARS2, SERPINI1, NADK2, RNF213, EMP2, DNAJC4, FRMD5, BLTP2, LFNG, ZNF575, ACTB, OLFM1, ATXN7L3B, PUS1, APH1B, WBP1, ARHGEF9, ZNF497, RABGGTB, ZNF385D, KAZN, MFNG,
STRADA, KDM6A, SEMA6D, ATP5PF, DLEU1, ARCN1, ZNF568, FAM241B, SENP5, TRAM1L1, SIK3, ECHDC2, ARID3B, AP1S2, POLR3C, GLT8D2, SPATA6, ZNF665, MALSU1, P4HB, RAMAC, PARP6, VPS37B, HYCC1, SLC29A2,
PPP1R8, CDAN1, IPO13, KLHL28, AK1, FGF19, UACA, SPG7, HERC4, FAM133A, SENP6, TRPC4, C2orf92, ARHGEF3, HRAS, GPALPP1, TRABD, AP2A2, PDIA4, BRK1, PPIL4, COPS4, PLD2, NINL, SPAG9,
SAE1, SLC38A6, AP3B2, SNX11, MRPL39, CLTB, NIPSNAP2, ZNF562, ADRB1, MORN4, EPHB4, GAPDH, CYSRT1, HDHD2, PSPC1, LOC730098, MRPL34, PTPRS, UBXN2A, YPEL5, UNC80, SCN1B, GRM3, SMCHD1, ZNF384,
METTL1, MANF, PDCL3, RAB38, PDP2, ATP6V0D1, CMSS1, FGFR4, SYN1, CHRD, CARD19, DDX39B, SPNS2, EPB41, CACNG7, CLMP, DPP4, ELOC, ZNF281, NDUFA10, CACNA1C, APBA1, SSC4D, TERF1, SNX13,
C1orf21, TXNDC11, AGBL4, EPB41L2, ZNF195, UBIAD1, NT5C, PABPC1, EEF2KMT, SMAD2, PRMT2IP, HSF2BP, RUBCNL, FDXR, H2BC11, PPP3CC, SLIT1, EEF1D, AKR7A2, EP300, CSMD1, CENPB, EIF4E, ZNF333, ATF4,
METTL14, SNX21, ZNF248, UBXN7, MAP1B, ENTR1, DTD1, C19orf38, APH1A, HDLBP, FAM177A1, SPATA33, TUBG1, PCLAF, TOM1L1, RAB11B, TMEM107, TYW3, CTNNB1, MYO18A, PABIR1, TM9SF1, TEAD1, GNE, GET3,
EOLA1, RAB27A, NUDT4, CYP2U1, TENT4A, TUFM, DIP2A, NCOR1, USP40, ZNF177, SALL2, HSD17B10, PRKAA2, ERAL1, DEXI, SNTB1, ZMPSTE24, FAM222A, RILPL1, HERPUD2, DR1, HK1, NUDT14, SLITRK3, NHLRC1,
SOCS7, MICOS13, FAM20C, BTK, EEF1E1-BLOC1S5, PLXNB1, ARRDC2, CCDC102B, MAPDA, MTMR8, ATP11C, AMER1, PRAF2, TCHP, CCDC149, HIPK1, SP9, DDX24, HP1BP3, SSNA1, GNPTG, ZNF790, AP2A1, RSBN1, PHF10,
ZMYND19, ZDHHC2, EXD2, ZNF491, LAMC1, LZTS3, MICALL2, ZFP62, CNTRL, ATP6V0A1, ZNF626, PIK3R4, FDXACB1, MEA1, MBNL3, RAPGEF2, MMP2, SYNPR, PGM2, ACBD4, SOX13, SPIN3, MRPL10, PIN1, CMTM6,
ACOX3, BEND3, GID4, INTS1, CYTH1, PFDN5, CSNK1G2, CLPX, LRIG1, BAP18, SIN3B, NHP2, KCNJ6, AGPS, SMC3, SARAF, BLOC1S5, CCDC28A-AS1, TMUB2, KCTD21, KCNQ4, ADGRL3, COA4, ZNF711, RRP15,
MPLKIP, RSPH1, NR1D1, TBKBP1, SMG6, MEGF8, RPS20, SDHAF2, LTBP3, SCN7A, FZD4, GSTO1, LRRC49, HMGA2, PIK3AP1, FADS3, SPC25, PRPF19, C2CD2L, ERVK3-1, ZNF443, RRBP1, YWHAG, ADAMTSL2, NUCLEOLIN,
DEF8, ABI1, RAB7A, GCC1, RHBDL3, RARA, SPATA1, SPSB3, TRIM56, VXN, WDR86, ZBTB34, C2orf42, ALK, AFMID, PIMREG, WNT3, RASL11A, NR2C1, RSBN1L, PPA1, TSFM, TIMM10B, ARPC4, SPRYD3,
ATP5MF, ATAD2B, ARL6IP4, LONRF1, SLC38A10, IER5, SEZ6L2, MAP2K7, DCTN5, C1orf198, ZMAT3, ZNF263, MAFK, UNC13A, MYCN, TMEM256-PLSCR3, SMYD3, DMWD, ZSCAN29, ZSWIM8, FAM185A, MINDY3, PARD3, DOT1L, EPOR,
USP13, EIF3D, RPRML, SRGAP1, KANSL3, NPAS3, MTHFD2L, WHRN, ZNF703, ACP1, TYK2, ZBTB16, GPX4, BAIAP3, ZBTB45, SLC9D1, NDUFB10, AGO3, HIBCH, BFAR, DCLK1, PDE10A, FYRD1, DYNLL2, GOLM2,
CPLX1, PUS7L, FAM120AOS, UPF2, BRD4, PPP4R3B, ZFAND2A, TSACC, GTF2B, TBCC, C19orf47, SEC22C, KIAA1328, DNPH1, ANAPC2, CCDC148, ADAM11, PPP1R15A, CARF, FUT9, WHR1, RAPGEF3, SLC39A14, RABGAP1L, SMARCE1,
DNAJC24, FKRP, VSTM2L, ZNF200, BDP1, ATN1, NAA25, WDR31, NAA60, WDR75, MED16, C1orf159, PRMT3, QSOX2, MRPS33, METTL21A, ST8SIA4, SSC5D, ALG13, FDX1, COQ8A, NFIX, CEP89, GNL3, BET1,
MED21, PRDM4, POMC, ZNF804A, PXN, ZNF181, PSMB3, SIRAL1, TMEM14B, DENND1B, RAB33B, FHIT, FOXO1, TEKT2, CSTF2T, TMEM50B, EIF4G3, EIF2AK1, SH2D7, SPATS2, ATG4B, P3H4, EPB41L5, GRM2, ZNF800,
CHLSN, FGF12, TSC1, CNEP1R1, CIAO2A, TFB1M, ADGRV1, JTB, SIVA1, EIF6, CENPT, DIO3, OAF, IGSF9, CELSR3, TESK1, UBE2W, RIPK4, NAA20, TUFT1, SMIM7, OSBPL11, CACUL1, NAPB, TMEM54,
NDNF, VEGFA, DNAAF11, CDC42EP5, HSPA1A, KAT8, ARID1B, CPSF1, DLST, TIPE1, SERAC1, ANAPC11, RPL36, HTT, BAZ1A, BBS5, ATAD5, C19orf81, SPEM1, RNF34, WASF2, ZSWIM9, COX15, TRMT61A, RDH11,
MAPKAPK3, DAZAP1, BCL2L13, RPS17, FA2H, TMEM144, ADAMTS16, TMCC3, TEPSIN, PARM1, CSRNP2, PI4KA, HNRNPDL, REPIN1, WDR54, MED26, TMED8, NETO2, NUDT1, VPS35L, RSU1, RERE, CCDC124, ADAM22, RABL6,
KAT2A, CNPY4, SHD, GFI1B, RRP9, LRRC1, C1orf74, C4orf33, ENDOG, RIPOR3, GNB4, UBE3C, LEMD2, SLC50A1, KAT6A, TNRC6B, ARL3, RPS25, ZMYM3, GADD45GIP1, ZNF652, C2CD2, FNDC5, UNC13B, C17orf75,
ZNF787, ZNF512B, TCF7, SLCO2A1, STMN1, SLC5A3, SLC26A2, COL8A1, PCGF3, SYNJ2BP-COX16, EFCAB12, EOLA2, DLG1, WTIP, IRF2, EHMT1, GCLC, WNT2B, ITGB3BP, KDM3B, SMIM8, S1PR2, IMPA1, PPP1R3B, THUMPD1,
SLC35A3, TMEM63B, LMAN1, C1QBP, LLGL2, TSPO, GMPPB, ZCCHC14, DLGAP3, MRGBP, SUPT4H1, CUEDC2, DNAAF4, ARHGAP1, HDAC4, POLR2M, USF3, WARS2, ASH1L, EIF2B2, DYNLT2B, NPAT, AGAP1, ZNF396, TRAPPC14,
LOXL1, YTHDF1, DENND6B, PSMD11, H2AC12, KAT6B, SLITRK5, TUT4, MAT2A, RSL24D1, PUM2, PTPN23, CAPN5, MTHFD2, XKR5, SLC35E4, DERA, CCNA2, HNRNPL, CRAT, LCP1, KCNIP1, URGCP-MRPS24, DNAJC8, SMC2,
KDM6B, MAPKAP1, BMP4, C19orf48P, RTL8A, CCNB3, AGPAT3, NUP98, HDGF, NCK2, FEM1B, RFC1, FKBP1A, SMDT1, MTMR10, PALS2, TTLL10, SLC35E1, HROB, ADCY9, MON1B, DDB2, TATDN3, TRAPPC4, ADAM17,
CDK5RAP2, STAC2, DNAH14, CDH6, SLC2A6, TRAPPC6A, MRC2, ZCWPW1, GATC, RETSAT, PTPN1, WDR48, PTRH2, CKAP4, ABTB2, PSKH1, BCAT1, VDAC1, PRR34, PEX12, SRSF6, FEM1A, SSR4, KBTBD2, DNAI7,
ZNF132, AIDA, LRRC37B, LUC7L3, EME2, PHC2, SLC45A4, RHEB, SLC30A1, SP1, TBCA, TNIP2, ARHGAP24, KCTD3, ZNF837, HNRNPU, CCZ1, MCM3, DNLZ, ARRB1, MKRN1, PDLIM5, KLHL22, PPP1R15B, YEATS4,
DLG4, DDX25, E2F3, COL6A1, TLE1, CLPTM1L, ATP6AP1, ZNF880, CCZ1B, FAIM2, HNRNPUL1, SCRIB, ATG7, NPR1, PLD3, MMP16, RGS17, TTF1, U2AF1L4, MXRA8, ADIPOR1, CASP7, INTS15, ACTN4, DLEU7,
MAN1A1, UCP2, CDCA8, IFT70B, SYNGAP1, FAF2, RASA1, ATF2, BRD8, NCAPG2, KPTN, USP21, FGF22, MKNK1, OAZ3, PRDM5, URGCP, CLOCK, KCTD14, CLCN6, FN3K, GALNT18, TENT5C, OPRL1, ANLN,
ARHGEF10, TBCEL, MSANTD3, FASTKD4, EEF1A1, RBM5, GABARAPL2, ZNF441, PITHD1, SMTN, LRP3, UHRF1, IFT140, ARMC10, CEP152, GTF2H1, ARHGEF1, SDC2, ARL8A, ANKIB1, APC, HSPE1-MOB4, RC3H1, P4HA1, ADGRE3,
RPF2, MRM2, TIAM2, THOP1, PEAK3, TGFBR3, ABCB8, POM121C, EFCAB11, SOX5, ABI2, ZNF571, RPLP1, SOX8, TRMT2B, C18orf32, PIK3R1, AMD1, RRAGA, ERICH1, IGSF1, ANKRD54, HAX1, MRPS7, NDUFAB1,
RNF130, TNNT1, COL6A2, DSE, NDUFV1, GCAT, NDUFS4, DRAP1, BAP1, SDHAF4, SMPD4, PITX3, KMT2E, RNF13, GDI1, SLC25A3, PNKP, UBE2M, LRPAP1, LMF2, RAB22A, MAPK8IP3, PPP1R37, CADPS2, GPR157,
CSRNP3, SEMA4B, ATP5MC1, FCHSD1, NEUROG2, CWC22, PARP11, ZNF227, KCNJ11, TMEM267, HSPA8, SYAP1, DUSP7, TUBB2B, THSD4, HIKESHI, ZSCAN30, EFL1, RRAGC, WDR26, SNRNP200, TIGD3, CANX, NUP43, GAS1,
CACNG4, ITSN2, SLC45A3, LRP6, NOL9, MRS2, CPEB4, EARS2, TRIOBP, KNSTRN, SATB1, SIKE1, ZBTB33, SLC25A36, CUL9, GDPGP1, CPSF4, SLC25A26, UPP2, DCAF8, RIPK1, TCEA1, PKNOX1, NCS1, FHIP1B,
RPL4, DPP3, ACSS3, SNF8, ROCK1, SLC36A4, ZNF503, NAALAD2, ELK4, PTPRJ, TMEM245, RAB5A, NFKBIZ, ARL6IP1, AXIN2, CTPS1, TMEM59L, RITA1, CASKIN2, OSBP2, ARL2, TIMCC, SYT13, SCAMP4, KCNC4,
STXBP1, CHMP3, MGAT1, JUP, NUP188, RNASEH1, HMGN4, MAGI3, INSR, ALKBH3, MDH1B, TMA16, NOVA1, TOMM5, RBM4B, LTA4H, PTGES2, MEIS2, ZFAND4, LNP1, SLC35A4, ZNF584, PDIA6, FAIM, TMTC4,
UBE2D1, ZNF365, PEX2, ZFAT, ZDHHC3, HSPG2, OGFOD3, ZNF69, NDST2, PTPRN2, MESD, CD83, C16orf46, WDR17, NTHL1, TSC2, ID1, XBP1, ARL1, ZNF25, FAM13A, ZDHHC1, EIF3L, RUFY3, METTL13,
GSN, TMEM203, SH3BP5, NANOS1, FTH1, CCDC28B, RIOX1, ADA, STKLD1, FBXL20, EPC1, SKIL, TAX1BP1, HK2, ITPA, USP46, ASAH1, ATCAY, TNPO3, TXNIP, HEATR5B, SART3, NNMT, TMEM39B, TMF1,
LSM6, WDR12, CNNM3, PRSS23, RAD21L1, FZR1, RNPS1, POLR1D, SURF2, GNAS, ADD3, ERICH6, HMCN1, UGCG, G2E3, ZFYVE19, CAPN15, CATSPERD, NUDT18, RGP1, PRR14, SMYD2, HARS2, RBM28, ZNF232,
CTNNAL1, NEURL4, PNCK, RNF6, AP4M1, SLC38A12, RWDD1, ALG6, DPY19L3, COPS2, TOP3B, CACNG2, RSPH3, FRG1, DTX3, THAP12, PIP4K2C, RTN2, DPM2, ATRN, WFDC2, PKN3, PACC1, FAM222B, ADGB,
DPH1, CDH24, CDIPT, MROH1, PDE3B, TNFRSF1B, SDCCAG8, CBX4, FLAD1, SLC38A2, MAST2, PTK6, DHX33, PTPA, PLXNB2, SKA1, GRAMD1B, CRIM1, U2AF2, CWF19L2, DCAF6, ZBTB18, HYCC2, TSSK6, SETBP1,
EGLN2, WSB2, LCMT1, ANKDD1A, CIZ1, SIRT1, KCNJ3, NME6, MEF2D, HIP1, TOMM40, ZDHHC6, TTI2, BUB1B, TEX14, DRC9, LMBR1L, OST4, CHGA, PAOX, SOS2, SUB1, ARMC2, NXT2, SLC75A1,
SSH2, ARL13B, CCDC38, SAP18, CCDC77, PHF2, RASSF8, GRWD1, ZNF133, COA1, UQCRC2, TRMU, GALNT13, RFX2, SLC36A1, TMCC2, KCNT2, CHORDC1, ZNF470, KIF14, C9orf43, POP7, ERI3, STK33, PRNP,
ISOC1, COPS7A, SDHB, WFDC3, UQCC5, ACOT7, CGRRF1, GARNL3, PGBD1, STUB1, TMEM170B, GRINA, SNIP1, CHRNB2, WBP1L, HAUS2, PPM1B, DDX52, ZNF239, RPUSD2, IRX1, VAT1L, NPNT, ZSCAN21, ACAP2,
AKT2, RNF169, VLDLR, HEBP2, GATAD2A, MIS18A, STUM, RPA3, SERINC5, AXIN1, TXNDC5, TTC27, RNF182, ARF4, ABCF1, ZNF485, PHLDB1, MED1, TIMMDC1, FANCA, PASK, FAM149A, MRPS2, HSDL1, VRTN,
CXCR4, DNM1, MED6, KMT2A, LIAT1, PPIL3, WDR83, HOXD3, ATF5, RNASEH2C, NPHS1, KCNA5, ZBTB25, FBXL6, PTPN12, KPNA2, MYZAP, MICU2, SMG7, NAA30, JAGN1, CCDC88B, CCDC174, PCBD2, STARD10,
RFT1, ICAM3, FSD1, IL17RD, NEFL, ICMT, AQP5, AKAP11, HEXIM1, RGS7, RSF1, TRPT1, SERINC1, RETREG2, JAKMIP2, PPCDC, CEBPZ, DST, BAZ2B, GGN, ING3, TRIM3, FAM219B, RWDD2A, BPHL,
IGF2BP2, FRS3, RMP64, SLTM, URB2, TIGD4, TMTC1, NRG4, MRAS, METTL5, RAD21, KPNA1, VRK3, ELOA, POMP, PAK1, MTURN, ABHD14B, FBXO32, ETV5, NEDD8, MAP2K4, TTC17, CRMP1, HSPE1,
CENPF, TPM4, TRNT1, PMM2, TTYH1, TENT5A, LITAF, RGMB, PAICS, PPM1D, MED7, SNAPC2, RAB43, TRAK2, CENPQ, ZNF623, TOP2B, COL4A2, PPP1R21, MDM4, AKIP1, DYNLT2, ITPRID2, CLUH, ZNF761,
RTEL1-TNFRSF6B, SEPTIN7, STXBP5, GPX3, RPL35, THY1, ZNF827, ZNF440, GLUD1, MAP3K15, ACKR2, SKA2, ZNF419, PAWR, GPAT4, C1orf122, FASTK, ZCCHC9, SPACA6, SLC40A1, FAM133B, ERI2, HTATSF1, FOXB1, TANGO2,
THAP3, TBCCD1, ALDH9A1, VAC14, DIDO1, RTEL1, GTF3C2, CTDSPL, CFAP184, HINT1, STRN, TAF5L, SRFBP1, GPR35, PFN2, POLR2I, ZNF74, MTA2, CEP83, NDRG3, FANK1, FRMD4B, DUS1L, ZC3H18, GM2A,
CLTC, ANP32A, PPFIA4, SUGP1, TAGLN2, ZNF334, CHFR, WSCD1, CDKN1A, RIT1, CSTF3, LARP1B, NFATC3, ZNF420, COX7A2, CHAF1B, UNC119B, GOLGA1, ATAD3A, TEN1, L2HGDH, YPEL1, DNAJB13, REEP2, RPS15A,
NAF1, ANKRD13D, EHHADH, ELP3, C17orf67, HSPA4, GRK6, IPPK, RHOC, RTKN, RAP2B, GLYCTK, RPN2, CYP1B1, MARK4, ZNF253, FBXL18, HDDC3, RPP38, SUCLA2, EXPH5, DPH7, CNN3, ANKRD37, ATP5PD,
LLPH, UBTD1, LRRC58, FADD, RAB3IL1, NOS1AP, DHRS4, TNFAIP2, SEPTIN1, MCM8, CDK2AP1, ENKD1, AK6, SNU13, PISD, LYSMD1, PRR5L, CFDP1, TLE2, LGMN, CHST14, CIP2A, PRKAA1, CDK18, ZNF350,
PPP1R1A, ARRDC1, MRPL4, AKNA, MGRN1, CREB3L4, B4GALT3, OSR2, ABCA2, VASP, SERINC4, NDUFB5, SFSWAP, RABAC1, RBMX, RBBP7, EFCC1, PANX1, ZC3H8, SPTLC2, ST3GAL5, YTHDF2, VEGFB, FBN1, MAP2K1,
SLC2A11, SF3B6, TCTN1, SMPD3, PLS3, ZNF569, PLCB2, ANKRD13C-DT, YIPF4, SEC62, ZSCAN9, ARPC2, RWDD3, LAMA1, ZC3H7A, POMT2, RAB3D, GUCD1, DHX9, IWS1, CDC42EP4, ARL8B, OCC1, COL25A1, ECH1,
INTS6L, GRIA1, SPRY1, HSPA14, CHST6, AHI1, ANKRD39, ANKS1B, BRWD1, EIF4EBP2, YPEL4, UBB, ACYP2, ANKRD42, CTPS2, PDE7A, COPA, BCAS3, ZNF266, FAM13C, PIGX, CEP192, RAB1B, GABRD, H6PD,
SLC6A6, TMA7, POLR3A, SYS1-DBNDD2, RNF2, YOD1, RAB15, SH2D3C, SRGAP2B, PSMC1, ITPK1, KAT7, VPS37D, DNAJC6, TRAPPC11, ANAPC15, DDI2, TMEM94, DUSP15, SCAF1, PDZD11, MTERF2, ESPN, LSM14B, ATOSA,
NCAPG, UBE2V2, CERK, SAMD3, ABHD14A-ACY1, MAPKBP1, TMEM87B, PLA2G12A, JMJD6, S100A4, MYG1, KHK, TTLL12, SAP30, CCND2, CS, SHARPIN, EIF4EBP1, RPL27A, CYB5B, ZNF354A, OXTR, XRN1, ORAI1, TRIM24,
PIK3CB, SOWAHC, PDGFC, SFRP2, COX4I1, FILIP1L, HMGB2, TRIM9, SDF2L1, PGS1, MRM3, PPP4R2, PFKL, AGPAT1, ZNF408, MTMR12, ZNF596, MORF4L2, PAN2, MAEA, NUDCD3, CFAP210, MFN2, TSPAN6, DRG1
